Gene list: PMC8933915-12935 2022 2542 MOESM8 ESM.xlsx-MET GS-Unnamed 32 MET
Species: Homo sapiens
Database: Enrichr library Rummagene kinases
Study: PMC8933915
Set type: gene sets mined from supplementary tables of open-access papers
Resource: https://rummagene.com/

Genes (15):
- RUMY1 (regulator of UNG2 and MKLN1 interacting yippee protein 1)
- RUMY4 (RUMY family member 4)
- PTPRG (protein tyrosine phosphatase receptor type G)
- NMU (neuromedin U)
- NR4A3 (nuclear receptor subfamily 4 group A member 3)
- TRMU (tRNA mitochondrial 2-thiouridylase)
- PCDH19 (protocadherin 19)
- RUMY2 (RUMY family member 2)
- BIRC5 (baculoviral IAP repeat containing 5)
- ADORA1 (adenosine A1 receptor)
- FAABTP (fatty acid amide binding transmembrane protein)
- RUMY3 (RUMY family member 3)
- BRINP3 (BMP/retinoic acid inducible neural specific 3)
- FEN1 (flap structure-specific endonuclease 1)
- SPAG5 (sperm associated antigen 5)
